GO term: negative regulation of postsynaptic density organization
Species: Rattus norvegicus
Database: Gene Ontology annotations
Description: Any process that stops, prevents or reduces the frequency, rate or extent of postsynaptic density organization.
Identifier: GO:1905875
Synonyms: down regulation of post synaptic density organization; down regulation of post-synaptic density organization; down regulation of postsynaptic density organisation; down regulation of postsynaptic density organization; down regulation of PSD organization; down-regulation of post synaptic density organization
Parent terms: is a negative regulation of organelle organization; is a regulation of postsynaptic density organization
Regulates: negatively regulates postsynaptic density organization
Aspect: biological process
Evidence codes: IMP mutant phenotype

Genes annotated directly (1):
- Cfl1 (cofilin 1): involved in, IMP PMID:26169356
